# seminoma

Organism: Xenopus laevis
Source: Alliance of Genome Resources disease annotations
Evidence codes: IEA electronic annotation

A germinoma that has material basis in cells that make sperm and eggs.

Associated genes (40):
- fhit.L (fragile histidine triad L homeolog): marker via orthology, IEA based on FHIT (Hsa)
- faslg.S (Fas ligand S homeolog): marker via orthology, IEA based on FASLG (Hsa)
- vegfa.S (vascular endothelial growth factor A S homeolog): marker via orthology, IEA based on VEGFA (Hsa)
- kcnq1.S (potassium channel, voltage gated KQT-like subfamily Q, member 1 S homeolog): marker via orthology, IEA based on KCNQ1 (Hsa)
- hmbs.L (hydroxymethylbilane synthase L homeolog): marker via orthology, IEA based on HMBS (Hsa)
- tymp.L (thymidine phosphorylase L homeolog): marker via orthology, IEA based on TYMP (Hsa)
- fhit.S (fragile histidine triad S homeolog): marker via orthology, IEA based on FHIT (Hsa)
- insr.S (insulin receptor S homeolog): marker via orthology, IEA based on INSR (Hsa)
- smad4.S (SMAD family member 4 S homeolog): implicated via orthology, IEA based on SMAD4 (Hsa)
- smad10.S (SMAD family member 10 S homeolog): implicated via orthology, IEA based on SMAD4 (Hsa)
- kit.S (KIT proto-oncogene receptor tyrosine kinase S homeolog): implicated via orthology, IEA based on KIT (Hsa)
- krasl.S (KRAS proto-oncogene, GTPase like S homeolog): implicated via orthology, IEA based on KRAS (Hsa)
- fas.S (Fas cell surface death receptor S homeolog): marker via orthology, IEA based on FAS (Hsa)
- pdgfra.S (platelet derived growth factor receptor alpha S homeolog): marker via orthology, IEA based on PDGFRA (Hsa)
- plaat3.L (phospholipase A and acyltransferase 3 L homeolog): marker via orthology, IEA based on PLAAT3 (Hsa)
- insr.L (insulin receptor L homeolog): marker via orthology, IEA based on INSR (Hsa)
- ccnd2.S (cyclin D2 S homeolog): marker via orthology, IEA based on CCND2 (Hsa)
- xrcc1.L (X-ray repair complementing defective repair in Chinese hamster cells 1 L homeolog): implicated via orthology, IEA based on XRCC1 (Hsa)
- rb1.S (retinoblastoma 1 S homeolog): marker via orthology, IEA based on RB1 (Hsa)
- smad4.L (SMAD family member 4 L homeolog): implicated via orthology, IEA based on SMAD4 (Hsa)
- pcna.S (proliferating cell nuclear antigen S homeolog): marker via orthology, IEA based on PCNA (Hsa)
- pcna.L (proliferating cell nuclear antigen L homeolog): marker via orthology, IEA based on PCNA (Hsa)
- kcne1.L (potassium channel, voltage gated subfamily E regulatory beta subunit 1 L homeolog): marker via orthology, IEA based on KCNE1 (Hsa)
- inha.L (inhibin subunit alpha L homeolog): marker via orthology, IEA based on INHA (Hsa)
- faslg.L (Fas ligand L homeolog): marker via orthology, IEA based on FASLG (Hsa)
- kcnq1.L (potassium channel, voltage gated KQT-like subfamily Q, member 1 L homeolog): marker via orthology, IEA based on KCNQ1 (Hsa)
- ccnd2.L (cyclin D2 L homeolog): marker via orthology, IEA based on CCND2 (Hsa)
- hras.L (HRas proto-oncogene, GTPase L homeolog): implicated via orthology, IEA based on HRAS (Hsa)
- inha.S (inhibin subunit alpha S homeolog): marker via orthology, IEA based on INHA (Hsa)
- krasl.L (KRAS proto-oncogene, GTPase like L homeolog): implicated via orthology, IEA based on KRAS (Hsa)
- prmt5.S (protein arginine methyltransferase 5 S homeolog): marker via orthology, IEA based on PRMT5 (Hsa)
- jup.L (junction plakoglobin L homeolog): marker via orthology, IEA based on JUP (Hsa)
- pdgfra.L (platelet derived growth factor receptor alpha L homeolog): marker via orthology, IEA based on PDGFRA (Hsa)
- jup.S (junction plakoglobin S homeolog): marker via orthology, IEA based on JUP (Hsa)
- vegfa.L (vascular endothelial growth factor A L homeolog): marker via orthology, IEA based on VEGFA (Hsa)
- chek2.L (checkpoint kinase 2 L homeolog): marker via orthology, IEA based on CHEK2 (Hsa)
- kit.L (KIT proto-oncogene receptor tyrosine kinase L homeolog): implicated via orthology, IEA based on KIT (Hsa)
- prmt5.L (protein arginine methyltransferase 5 L homeolog): marker via orthology, IEA based on PRMT5 (Hsa)
- xrcc1.S (X-ray repair complementing defective repair in Chinese hamster cells 1 S homeolog): implicated via orthology, IEA based on XRCC1 (Hsa)
- smad10.L (SMAD family member 10 L homeolog): implicated via orthology, IEA based on SMAD4 (Hsa)

Identifier: DOID:4440
Synonyms: pure seminoma; seminomas
Parent terms: is a germ cell cancer; is a germinoma
